Organism: Drosophila melanogaster
Source: FlyEnrichr library GO Cellular Component 2018
Set type: genes annotated to a Gene Ontology cellular component

Genes (15):
- bmm (brummer)
- CG13833 (uncharacterized protein)
- CG17121 (uncharacterized protein)
- CG2604 (uncharacterized protein)
- CG5167 (uncharacterized protein)
- dob (doppelganger von brummer)
- firl (firelighter)
- halo (halo)
- Hsl (Hormone-sensitive lipase)
- Jabba (jabba)
- klar (klarsicht)
- LPCAT (Lysophosphatidylcholine acyltransferase)
- Lsd-1 (Lipid storage droplet-1)
- Lsd-2 (Lipid storage droplet-2)
- sturkopf (sturkopf)

Gene list: lipid droplet (GO:0005811)
